# Regulation of Complement Activation (GO:0030449)

Organism: Homo sapiens
Source: Enrichr library GO Biological Process 2026
Set type: genes annotated to a Gene Ontology biological process
Resource: http://www.geneontology.org/

Genes (18):
- CR1L (complement C3b/C4b receptor 1 like)
- C3 (complement C3)
- CFHR2 (complement factor H related 2)
- C1QBP (complement C1q binding protein)
- PHB2 (prohibitin 2)
- CFI (complement factor I)
- SUSD4 (sushi domain containing 4)
- MASP1 (MBL associated serine protease 1)
- IL1B (interleukin 1 beta)
- CFH (complement factor H)
- CFHR5 (complement factor H related 5)
- CR1 (complement C3b/C4b receptor 1 (Knops blood group))
- CFHR1 (complement factor H related 1)
- CLU (clusterin)
- CD59 (CD59 molecule (CD59 blood group))
- CD55 (CD55 molecule (Cromer blood group))
- PHB1 (prohibitin 1)
- CD5L (CD5 molecule like)
